Organism: Mus musculus
Source: miEAA, GO Annotations indirect mature

microRNAs (8):
- mmu-miR-465a-5p
- mmu-miR-465b-5p
- mmu-miR-465c-5p
- mmu-miR-362-3p
- mmu-miR-466i-3p
- mmu-miR-5135
- mmu-miR-329-3p
- mmu-miR-1199-5p

microRNA set: HSP90-CDC37 chaperone complex (GO:1990565)
